GO term: regulation of programmed cell death
Species: Xenopus laevis
Database: Gene Ontology annotations
Description: Any process that modulates the frequency, rate or extent of programmed cell death, cell death resulting from activation of endogenous cellular processes.
Identifier: GO:0043067
Parent terms: is a regulation of cellular process
Regulates: regulates programmed cell death
Child terms with annotated genes: regulation of apoptotic process (206); positive regulation of programmed cell death (44); negative regulation of programmed cell death (87); regulation of programmed necrotic cell death (2); regulation of ferroptosis (2)
Aspect: biological process
Evidence codes: IEA electronic annotation

Genes annotated directly: acts upstream of or within, IEA (4):
aifm2.L slc7a11.L slc7a11.S tigar.S

Further genes annotated to more specific terms (214):
abl1.S, agtr2.L, aifm1.L, aifm2.S, akt1.S, angpt1.L, angpt1.S, apaf1.L, api5.L, api5.S, atf4.L, atf4.S, atf5.2.S, atg5.L, atm.L, aurkb.L, aurkb.S, axl.L, axl.S, bak1.S, bax.L, bax.S, bcl10.L, bcl10.S, bcl2.L,
bcl2.S, bcl2l1.S, bcl2l10.L, bcl2l10.S, bcl2l12.L, bcl2l12.S, bcl2l13.L, bcl2l14.S, bcl2l2.L, bcl2l2.S, bcl6.L, bcl6.S, bid.L, bid.S, birc2.L, birc2.S, birc5.L, birc5l.L, birc5l.S, birc6.L, birc6.S, birc7.L, birc7.S, bnip3.L, bnip3.S,
bnip3l.L, bok.L, bok.S, btg1.S, c2h2orf49.L, caap1.L, card11.L, card14.L, card19.L, card9.L, card9.S, casp1.L, casp1.S, casp10.L, casp10.S, casp2.L, casp8.L, casp9.S, cd44.L, cd44.S, cdk5.L, cflar.L, cflar.S, chd8.L, chd8.S,
ciapin1.L, clcf1.L, cops5.S, cradd.2.S, crlf1.L, crlf1.S, ddx3x.S, dedd.L, dedd.S, dedd2.L, dedd2.S, diablo.L, diablo.S, dlg5.L, dnaja3.L, dnaja3.S, erbb4.L, erbb4.S, fadd.L, fadd.S, faim.L, fbxw7.L, fbxw7.S, flcn.S, foxb1.S,
foxo1.L, foxo3.L, fth1.S, gclc.L, gclc.S, gdnf.L, hax1.L, hes4.L, hes4.S, hgf.L, hgf.S, hnrnpk.L, hnrnpk.S, htra2.S, hyou1.L, hyou1.S, kif14.L, kif14l.L, klhl20.L, lamtor5.S, lrp6.L, mapk7.L, mcl1.L, mcl1.S, mdm2.L,
mdm2.S, mdm4.S, melk.L, mtdh.L, mtdh.S, naa38.L, naa38.S, naip.2.L, ndnf.L, nlrc3.L, nlrc4.L, nod1.S, nod2.L, notch3.L, pax8.L, pcsk9.L, pcsk9.S, pea15.L, pea15.S, phip.L, phip.S, phlda1.L, phlda2.L, pik3r1.S, pim1.L,
pim1.S, pim3.L, pim3.S, plekhn1.L, plekhn1.S, plk1.S, pou2f1.S, ppp1r13b.L, ppp1r13l.L, ppp1r13l.S, ptk2b.S, pycard.L, rbm5.L, rbm5.S, rela.L, rhbdd1.L, rilpl1.L, ripk2.L, ripk2.S, slc35f6.L, slc35f6.S, spata2.L, spata2.S, sphk1.L, sphk2.L,
sphk2.S, stat1.L, stat1.S, stat3.2.L, stat3.L, stat4.L, syvn1.L, syvn1.S, tfap2b.L, tmbim6.S, tnfaip8.L, tnfaip8.S, tnfaip8l2.L, tnfaip8l2.S, tnfaip8l3.L, tnfaip8l3.S, tnfrsf12a.L, tnfrsf12a.S, tnfsf10.L, tnfsf10.S, tnfsf10l.L, tp53bp2.L, tp53bp2.S, traf2.L, traf2.S,
traf3.L, traf3.S, traf4.L, traf5.L, traf6.L, traf6.S, triap1.L, triap1.S, vstm2l.L, vstm2l.S, wfs1.L, XB22065716.L, xbp1.L, xiap.L
